Phenotype: Dull foveal reflex
Species: Homo sapiens
Database: Human Phenotype Ontology gene annotations
Description: Reduced brightness of the foveal reflex, which normally is a bright pinpoint of light that is observed to move sideways or up and down in response to movement of the opthalmoscope.
Identifier: HP:0034362
Synonyms: Decreased foveal light reflex; Muted foveal light reflex; Poor foveal light reflex
Parent terms: is a Abnormal foveal morphology

Genes with this phenotype in their diseases (3):
- IDH3G (isocitrate dehydrogenase (NAD(+)) 3 non-catalytic subunit gamma): retinitis pigmentosa 99 (OMIM:301148, 1/1)
- TULP1 (TUB like protein 1): Leber congenital amaurosis 15 (OMIM:613843, 3/7)
- CNGA3 (cyclic nucleotide gated channel subunit alpha 3): achromatopsia 2 (OMIM:216900, 6/16)
